Influenza A virus (A/Brazil/11/1978(H1N1)): curated Gene Ontology annotations
Source: UniProt-GOA
Evidence codes: ISS sequence or structural similarity

host cell cytoplasm (cellular component, GO:0030430)
- PA (Protein PA-X): located in, ISS

host cell nucleus (cellular component, GO:0042025)
- PA: located in, ISS

symbiont-mediated suppression of host cytoplasmic pattern recognition receptor signaling pathway via inhibition of MAVS activity (biological process, GO:0039545)
- PB1 (Protein PB1-F2): involved in, ISS
